PMC9528698-NIHMS1835045-supplement-Supp Table 54.xlsx-TTN control-Gene TTN
Homo sapiens, Enrichr library Rummagene kinases

Study: PMC9528698
Set type: gene sets mined from supplementary tables of open-access papers
Resource: https://rummagene.com/

Genes (324):
ABCA6 ABCD3 ABCG2 ABI3BP ADAMTS12 ADAMTS5 AFF3 AGMO AJAP1 AKT3 ALG13 ALK ANK2 ANK3 ANKRD10 ANKRD44 ANKS1B APBB2 APCDD1 ARHGAP24 ARHGEF6 ARL15 ARMCX4 ARRB1 ASAP2
ASIC1 ASPH ATP10A ATP10D ATP2B1 ATP9A AUTS2 BACH2 BBS2 BCL2 BCR BICC1 BICD1 BNIP3L CAB39L CARMIL1 CASD1 CASK CCDC146 CCDC7 CCND3 CDADC1 CDC42SE2 CECR2 CFH
CHD7 CHST3 CHST9 CLASP1 CLSTN2 CMKLR2 CNR1 CNTN4 COBL COL4A1 COL4A2 COL8A1 COLEC12 COLGALT2 CORO2B CRACD CSGALNACT1 CTBP2 CTDSPL CYP1B1 CYP7B1 DAAM2 DAGLA DAPK1 DDX59
DENND4C DGKB DGKG DGKH DLGAP4 DOCK1 DOCK9 DPY19L3 DPYSL2 DPYSL3 EDA2R EEIG2 EFCAB5 EFHD1 EFR3A ELMO1 ELN ERRFI1 F2R FAM135B FCHO2 FGD4 FGF14 FGF2 FIGN
FKBP5 FMNL3 FOSB FOXO1 FOXO3 FRAS1 FRMD4A GAB1 GAB2 GAB4 GABBR1 GABPA GALR1 GHR GIMAP8 GINS3 GLI3 GLIS3 GPR137C GPR17 GRAP GRAPL GRB10 GRIA1 GRIA3
GRID2 GRIK2 GRIN2A GRK3 GULP1 HEG1 HIP1 HMCN1 HMGCLL1 HS3ST2 HS3ST4 IFIH1 IFT122 IGF1R IKZF2 IL1RAPL2 INPP5F INTS10 IQCN IRAK3 IRS2 ITGA1 ITGA10 ITGA11 ITGA2B
JAKMIP2 JHY KCNB2 KCNMA1 KCNQ5 KCNT2 KCTD1 KCTD3 KIAA1217 KIF13B KIRREL3 KLF7 LAMA3 LDLRAD4 LENG8 LIMA1 LRCH3 LRMDA LRRC1 LRRC4C LRRC7 LRRC8A LTBP2 LYPD6 MACC1
MAMDC2 MAMDC4 MAML3 MAP2 MAPK1 MBOAT1 MED13L MFAP5 MID1 MMP17 MMP28 MRC1 MTCL2 MXD4 MYO1E MYO5A MYO7B NAALADL2 NAV2 NCAM1 NDUFAF6 NEGR1 NFATC2 NIBAN1 NIM1K
NKAIN3 NLRP1 NOX4 NPNT NPPA NPPB NRG1 NRXN1 NTF3 OGFRL1 OSBPL6 OSTF1 P3H2 PACSIN2 PAG1 PAPPA PARD3 PCNX2 PCOLCE2 PDZD2 PHLDB1 PI16 PIBF1 PIK3CA PIP4K2A
PKD2 PKHD1L1 PKN2 PLA2G4A PLCB1 PLCE1 PLCH1 PLEKHG1 PLEKHH2 PLSCR4 PLXDC2 PLXNA2 POC1B POSTN PPM1B PRICKLE2 PRIMPOL PRKCA PRKX PRKY PTBP2 PTK2 PTPDC1 PTPN13 PTPN14
PTPRG PTPRJ PTPRT PXK RAB31 RALGPS2 RARB RBBP9 RBM45 RBMS1 RBPMS RFTN2 RFX3 RGL3 RIPK2 RNF144A RORA RPGR RPS6KC1 SAMD4B SEC14L1 SEZ6L SH3BGRL SH3PXD2A SH3RF3
SHISA6 SHOC1 SHROOM4 SIPA1L1 SLC22A23 SLC2A9 SLC35F1 SLC41A2 SLC5A7 SLX4IP SMARCA2 SMURF1 SMURF2 SNCAIP SORCS2 SOX13 SPRED2 SPSB1 STK17B STK32B SULF1 SUSD4 SYBU TBCD TBL1XR1
TBPL1 TEAD1 TMEM132B TMEM132C TMEM50B TNS3 TP53INP1 TRIO TTC28 TTC39B TTC39C WDR64 WLS XYLT1 YLPM1 YPEL1 ZBTB16 ZDHHC21 ZFAND5 ZMAT1 ZNF471 ZNF536 ZNF652 ZNF704
